Organism: Mus musculus
Source: RegNetwork

Targets (90):
- Adcy1 (adenylate cyclase 1)
- Adcy10 (adenylate cyclase 10)
- Adcy2 (adenylate cyclase 2)
- Adcy3 (adenylate cyclase 3)
- Adcy4 (adenylate cyclase 4)
- Adcy5 (adenylate cyclase 5)
- Adcy6 (adenylate cyclase 6)
- Adcy7 (adenylate cyclase 7)
- Adcy8 (adenylate cyclase 8)
- Adcy9 (adenylate cyclase 9)
- Ak3 (adenylate kinase 3)
- Bms1 (BMS1, ribosome biogenesis factor)
- Bop1 (block of proliferation 1)
- Brix1 (BRX1, biogenesis of ribosomes)
- Bysl (bystin-like)
- Cavin1 (caveolae associated 1)
- Ccnh (cyclin H)
- Cdk7 (cyclin dependent kinase 7)
- Crebbp (CREB binding protein)
- Ctcf (CCCTC-binding factor)
- Ctps1 (cytidine 5'-triphosphate synthase 1)
- Ctps2 (cytidine 5'-triphosphate synthase 2)
- Dkc1 (dyskeratosis congenita 1, dyskerin)
- Eif6 (eukaryotic translation initiation factor 6)
- Entpd1 (ectonucleoside triphosphate diphosphohydrolase 1)
- Entpd2 (ectonucleoside triphosphate diphosphohydrolase 2)
- Entpd3 (ectonucleoside triphosphate diphosphohydrolase 3)
- Entpd8 (ectonucleoside triphosphate diphosphohydrolase 8)
- Ercc2 (excision repair cross-complementing rodent repair deficiency, complementation group 2)
- Ercc3 (excision repair cross-complementing rodent repair deficiency, complementation group 3)
- Ercc6 (excision repair cross-complementing rodent repair deficiency, complementation group 6)
- Ftsj3 (FtsJ RNA 2'-O-methyltransferase 3)
- Gar1 (GAR1 ribonucleoprotein)
- Gch1 (GTP cyclohydrolase 1)
- Gmeb2 (glucocorticoid modulatory element binding protein 2)
- Gtf2h3 (general transcription factor IIH, polypeptide 3)
- Gtf2h4 (general transcription factor II H, polypeptide 4)
- Gtpbp4 (GTP binding protein 4)
- Gucy1a1 (guanylate cyclase 1, soluble, alpha 1)
- Gucy1a2 (guanylate cyclase 1, soluble, alpha 2)
- Gucy1b1 (guanylate cyclase 1, soluble, beta 1)
- Gucy1b2 (guanylate cyclase 1, soluble, beta 2)
- Gucy2c (guanylate cyclase 2c)
- Gucy2d (guanylate cyclase 2d)
- Gucy2e (guanylate cyclase 2e)
- Gucy2f (guanylate cyclase 2f)
- Itpa (inosine triphosphatase (nucleoside triphosphate pyrophosphatase))
- Mnat1 (menage a trois 1)
- Mocs1 (molybdenum cofactor synthesis 1)
- Nat10 (N-acetyltransferase 10)
- Nip7 (NIP7, nucleolar pre-rRNA processing protein)
- Nme1 (NME/NM23 nucleoside diphosphate kinase 1)
- Nme2 (NME/NM23 nucleoside diphosphate kinase 2)
- Nme3 (NME/NM23 nucleoside diphosphate kinase 3)
- Nme4 (NME/NM23 nucleoside diphosphate kinase 4)
- Nme5 (NME/NM23 family member 5)
- Nme6 (NME/NM23 nucleoside diphosphate kinase 6)
- Nme7 (NME/NM23 family member 7)
- Nol10 (nucleolar protein 10)
- Nop2 (NOP2 nucleolar protein)
- Nop56 (NOP56 ribonucleoprotein)
- Nop58 (NOP58 ribonucleoprotein)
- Npr1 (natriuretic peptide receptor 1)
- Npr2 (natriuretic peptide receptor 2)
- Ntpcr (nucleoside-triphosphatase, cancer-related)
- Nudt2 (nudix hydrolase 2)
- Pklr (pyruvate kinase liver and red blood cell)
- Pkm (pyruvate kinase, muscle)
- Pno1 (partner of NOB1 homolog)
- Pnpt1 (polyribonucleotide nucleotidyltransferase 1)
- Poli (polymerase (DNA directed), iota)
- Polr1a (polymerase (RNA) I polypeptide A)
- Polr1c (polymerase (RNA) I polypeptide C)
- Polr1e (polymerase (RNA) I polypeptide E)
- Polr1h (RNA polymerase I subunit H)
- Polr2e (polymerase (RNA) II (DNA directed) polypeptide E)
- Polr2f (polymerase (RNA) II (DNA directed) polypeptide F)
- Polr2h (polymerase (RNA) II (DNA directed) polypeptide H)
- Polr2k (polymerase (RNA) II (DNA directed) polypeptide K)
- Polr3a (polymerase (RNA) III (DNA directed) polypeptide A)
- Pwp2 (PWP2 periodic tryptophan protein homolog (yeast))
- Rrn3 (RRN3 RNA polymerase I transcription factor homolog (yeast))
- Taf1b (TATA-box binding protein associated factor, RNA polymerase I, B)
- Taf1c (TATA-box binding protein associated factor, RNA polymerase I, C)
- Tsr1 (TSR1 20S rRNA accumulation)
- Ttf1 (transcription termination factor, RNA polymerase I)
- Ubtf (upstream binding transcription factor, RNA polymerase I)
- Wdr12 (WD repeat domain 12)
- Wdr3 (WD repeat domain 3)
- Wdr36 (WD repeat domain 36)

Regulator: Polr1b (polymerase (RNA) I polypeptide B)
